Organism: Homo sapiens
Source: CellMarker 2.0
Tissue: Intervertebral disc
Condition: normal

Marker genes (3):
- ACAN (aggrecan): experiment (PMID 34400611)
- MIA (MIA SH3 domain containing): experiment (PMID 34400611)
- SOX9 (SRY-box transcription factor 9): experiment (PMID 34400611)

Cell type: Chondrocyte, Intervertebral disc
Cell Ontology: CL:0000138
Papers: Spatially defined single-cell transcriptional profiling characterizes diverse chondrocyte subtypes and nucleus pulposus progenitors in human intervertebral discs. Bone research 2021 (PMID 34400611)
